Organism: Mus musculus
Source: miEAA, NPInter mature

microRNAs (9):
- mmu-miR-1192
- mmu-miR-186-5p
- mmu-miR-16-5p
- mmu-miR-503-5p
- mmu-miR-802-5p
- mmu-miR-6419
- mmu-miR-195a-5p
- mmu-miR-543-3p
- mmu-miR-495-3p

microRNA set: NONMMUG030727
